Organism: Homo sapiens
Source: Probes & Drugs

Targets (6):
- PRKDC (protein kinase, DNA-activated, catalytic subunit): inhibitor; biochemical pActivity 6.04
- PIK3CD (phosphatidylinositol-4,5-bisphosphate 3-kinase catalytic subunit delta): inhibitor; biochemical pActivity 8.02
- PIK3CG (phosphatidylinositol-4,5-bisphosphate 3-kinase catalytic subunit gamma): inhibitor; biochemical pActivity 6.33
- PIK3CA (phosphatidylinositol-4,5-bisphosphate 3-kinase catalytic subunit alpha): inhibitor; biochemical pActivity 7.64
- PIK3CB (phosphatidylinositol-4,5-bisphosphate 3-kinase catalytic subunit beta): inhibitor; biochemical pActivity 6.11
- PI4KA (phosphatidylinositol 4-kinase alpha): inhibitor; biochemical pActivity 5.88

Compound: GSK1669921A
